Organism: Rattus norvegicus
Source: Rat Genome Database disease ontology annotations
Further genes annotated only to more specific terms: 8988
Evidence codes: ISO sequence orthology

Genes annotated directly (1):
- Msh2 (mutS homolog 2): ISO from ClinVar

Disease: uterine corpus cancer
A uterine cancer that is located in the uterine corpus.
Identifier: DOID:9460
Synonyms: corpus uteri cancer
Parent terms: is a uterine cancer
Child terms with annotated genes: uterine corpus endometrial carcinoma (8018); uterine body mixed cancer (3053); uterine corpus sarcoma (1); endometrial serous adenocarcinoma (2)
